Organism: Homo sapiens
Source: miEAA, miRTarBase mature

microRNAs (27):
hsa-miR-130b-5p, hsa-miR-340-5p, hsa-let-7b-5p, hsa-miR-125b-5p, hsa-miR-302f, hsa-miR-4282, hsa-miR-499b-3p, hsa-miR-944, hsa-miR-4720-3p, hsa-miR-615-3p, hsa-miR-6792-5p, hsa-miR-1306-5p, hsa-miR-93-3p, hsa-miR-5003-3p, hsa-miR-376a-3p, hsa-miR-6885-3p, hsa-miR-5089-3p, hsa-miR-4804-3p, hsa-miR-4503, hsa-miR-128-3p, hsa-miR-140-3p, hsa-miR-3124-3p, hsa-miR-5009-3p, hsa-miR-376b-3p, hsa-miR-499a-3p,
hsa-miR-335-3p, hsa-miR-2115-3p

microRNA set: PDS5A
